Relations of Homo sapiens ANAPC4 in MSigDB transcription factor motif sets, through Pathway Commons

ANAPC4 has its expression controlled by ELK1; YY1.